Thogoto virus (isolate SiAr 126): curated Gene Ontology annotations
Source: UniProt-GOA
Evidence codes: IDA direct assay; NAS non-traceable author statement

host cell nucleus (cellular component, GO:0042025)
- Segment 5 (Nucleoprotein): located in, IDA PMID:9770415
- Segment 1 (Polymerase basic protein 2): located in, NAS PMID:10486113
